# pulmonary venoocclusive disease

Organism: Mus musculus
Source: Alliance of Genome Resources disease annotations
Evidence codes: IEA electronic annotation; TAS traceable author statement

A pulmonary hypertension that is characterized by pulmonary venous constriction or occlusion, resulting in pulmonary hypertension.

Associated genes (9):
- Aplnr (apelin receptor): implicated, TAS (Aplnr<tm1.1Path>) PMID:25062690; TAS (Aplnr<tm1Path>) PMID:25062690
- Atf4 (activating transcription factor 4): marker via orthology, IEA based on Atf4 (Rno)
- Ddit3 (DNA-damage inducible transcript 3): marker via orthology, IEA based on DDIT3 (Hsa), Ddit3 (Rno)
- Eif2ak2 (eukaryotic translation initiation factor 2-alpha kinase 2): marker via orthology, IEA based on Eif2ak2 (Rno)
- Eif2ak3 (eukaryotic translation initiation factor 2 alpha kinase 3): marker via orthology, IEA based on Eif2ak3 (Rno)
- Eif2ak4 (eukaryotic translation initiation factor 2 alpha kinase 4): marker via orthology, IEA based on Eif2ak4 (Rno); IEA based on EIF2AK4 (Hsa)
- Erg (ETS transcription factor): marker via orthology, IEA based on ERG (Hsa), Erg (Rno)
- Hmox1 (heme oxygenase 1): marker via orthology, IEA based on HMOX1 (Hsa), Hmox1 (Rno)
- Kcnk3 (potassium channel, subfamily K, member 3): implicated via orthology, IEA based on Kcnk3 (Rno)

Further genes annotated to more specific terms (1):
Bmpr2

Identifier: DOID:5453
Synonyms: pulmonary veno-occlusive disease; pulmonary veno-occlusive diseases; pulmonary venoocclusive diseases; PVOD
Parent terms: is a pulmonary hypertension
Child terms with annotated genes: pulmonary venoocclusive disease 1 (1); pulmonary venoocclusive disease 2 (1)
